Gene list: cAMP-mediated signaling (GO:0019933)
Species: Danio rerio
Database: FishEnrichr library GO Biological Process 2018
Set type: genes annotated to a Gene Ontology biological process

Genes (47):
adcy5, gpr26, ptger3, adcy6b, ucn3l, rxfp2a, vipb, fshr, gna13a, adcy8, gna13b, adcyap1a, vip, lgr6, ptger4b, ptgir, rxfp2l, si:ch211-132f19, rxfp1, ptger4c, pthlhb, lhcgr, ptger1c, mc4r, pth2ra,
ptgfr, adcy1a, adcy3a, si:dkey-206f10, adgrg6, adcyap1b, pthlha, rxfp2b, ptger1a, gpr78b, ptger4a, ptger1b, ptger2a, pth2, tshr, adcy1b, tbxa2r, mc2r, ghrh, gpr78a, ptger2b, adcy6a
